A1CF (APOBEC1 complementation factor)
Homo sapiens, ENCORI (starBase) RBP targets from CLIP-seq

Bound RNAs (49):
SMC1A MT-ND2 RPL17 SEC31A RPL4 WDR74 TTC3 MT-ND5 PCBP2 RNF138 CDK15 TAF1D PDE7A N4BP2L2 PRDX3 MT-ND4 MYSM1 RPL23A TMED5 SRSF1 SDHD AP002884.2 ACTR2 SC5D RPS12
IRS4 HNRNPU MT-CO2 HNRNPA2B1 TMEM107 NSD3 ZRANB2 RBM26 MDM2 NRDC PUM1 MT-CYB SERBP1 EIF2S3 ALG13 H2AZ1 CPSF6 AC015813.2 A1CF TBC1D5 UCHL5 HNRNPA1 OGT RPL17-C18orf32
